# MYBL2 (MYB proto-oncogene like 2) (part 1 of 3)

Organism: Homo sapiens
Source: GTRD 20.06
Method: at least one ChIP-seq meta-cluster of the factor in the promoter, -1000 to +100 bp from the transcription start site

Bound genes (9760):
PHC2 CLASRP LRRTM3 INTS2 EIF2B1 ARL4D TP53INP1 FAM187A H2AC20 FKBP1A GCNT2 ENSG00000272657 GADD45A ENSG00000232104 ENSG00000233780 MATCAP2 AL590787.1 EWSAT1 CHCHD4 RPP21 LINC01909 GTPBP1 BMS1P4 FIBP SF3A3
SULT6B1 ACSF3 AKAP11 BSDC1 CLK3 RNA5SP146 HNRNPA3 VCP LGI4 SAA4 LRRC20 ITGB7 IKZF3 CCNI RNF113A ADH5 APP IPO5 DNAJA2 ENSG00000231154 STIL CWC15 GLRX5 PPP1CC PARPBP
RELL2 MED26 MRPL13 RNF149 SAE1 VASN PRIM1 MYD88 SULT1A2 MGAT1 TMEM138 IFNGR2 METTL15 MIR200CHG MIR4716 SLC35B4 VPS37A CDIP1 ENSG00000130703 NUP50-DT HEMK2 PDLIM5 TRNP1 EMC1-AS1 TIPIN
GLI1 ENSG00000144455 MCM8-AS1 GAR1-DT LYAR ABLIM1 DNMBP INSIG2 RPH3AL DCAF8 LINC01234 ADHFE1 CANX FBXW2 BRI3 AL020996.1 PUM2 SLC35B3 MRPL22 PET100 PKP4 APBB2 ZBTB11 ZCCHC9 C16orf95
AC015802.4 RRS1-DT CGB1 ENSG00000226803 GXYLT1 RXYLT1 ZFYVE19 ZNF875 ZNF45 ESYT2 LIMD1 ENSG00000246889 BICD2 ENSG00000224032 AF129408.1 ENSG00000228404 OSGIN2 MACROD1 MVB12B SLAMF1 TAF3 UBE2G2 TTC23L TTBK2 PPIL4
STT3B OGA BBS2 H3P1 LINC03100 FBXL5 CALR PANX1 DUSP11 TMEFF1 NDUFS5 JSRP1 HM13-IT1 KIF20B CNOT8 PTEN PAN3 CSTF2T ATP5PO PRR3 NHLRC1 ZNF575 SAFB RANBP6 ZFYVE28
POLR2H CAV2-DT CENPS-CORT C21orf91 PHGDH OPA1 FBXO8 UBN2 TARDBP CA8 PYGO2 DDAH2 KRR1 PMF1 BCL7B CDPF1 DDI2 SEMA4B LMNA TSPYL4 RAB28 BOLA1 AC083843.2 RBM6 HSPA2-AS1
NUDT6 DPCD ZCCHC4 ZNF184 GTF3C4 FRMD5 PDP2 PDXDC1 SYN1 TJAP1 FIS1 SEC22B RALBP1 UTP3 RTEL1-TNFRSF6B FAM86KP TMEM182 ENSG00000273537 HIF1AN PNPLA3 AC015795.1 OARD1 LINC02593 PTPMT1 GRPEL2
XBP1 HYLS1 TMEM230 PAF1 FEM1A EZH2 KIF23 AC079336.1 CARD19 PPP1R35-AS1 ENSG00000253720 CYRIB LOC105376060 LOC127814295 CENPB MAN2C1 PTBP2 STAG3L5P SFXN3 RN7SL525P MAP2K6 DCTN6 AXIN1 ARL5A FPGS
TBC1D32 ENSG00000249898 NKAP PCGF1 CEP19 ATP6AP1 ENSG00000279528 AP1G2 B3GALT9 MSI2 ATF7 SOD1 HCG25 LIN7C ASL CFL2 ATG4C RPS6KA2 EXOSC6 LINC01145 TTC41P POLB AL360012.1 LDHA LIPT2
PSPC1 LY6S-AS1 SLC38A10 RNF141 CHUK GRWD1 UBE2Z ZNF14 MAP3K13 TXN2 RAF1 SPCS1 FRG1JP IARS1 MYBL2 SPAG16 C19orf53 LAMTOR5-AS1 LOC124904695 AC015813.1 ENTPD6 DTD1 SLC9A1 VGLL4 MDM4
AC096920.1 LENG8-AS1 ERLIN1 CEP76 SNORA50C MRPL28 RNF111 RPSA PAM16 DHRS7B ZNF781 MRPL16 HERPUD2 NNT UQCR11 IFT140 ADD3-AS1 SLC39A13 LMNB1-DT AL109914.1 ECI1 COX20 FLJ13224 SLC2A9 ZNF345
LLPH RTEL1 SQLE NFATC3 CCZ1 C6orf62 ATP5MC2 LINGO1 DHTKD1 ZSCAN21 POLR2C TFDP1 GPR19 NCAPH2 LOC124905134 COMMD9 PPP6R1 LINC01843 FBXO36 POLD4 CDC45 ENSG00000270136 CYP4F12 IL34 KIF1B
ENSG00000230555 GTF2H5 RMDN2 STN1 TRIM37 KIF22 HLTF SPAG7 FSTL3 RIDA DPYD MIR4421 ENSG00000243243 DRG2 MRPS28 C17orf107 PPM1K SPEN NT5DC3 RWDD3-DT TMEM44 CSTB PYCR2 TALDO1 XRCC4
ABHD17A FAM161B AC233992.3 SH3YL1 ATP1B1 SGO1 ENSG00000280057 TATDN1 ZNF219 GGA3 ITPRIP TMEM190 ABHD12 UXT-AS1 FBXO5 STARD10 PRKCSH ABHD10 ZNF652-AS1 CEBPG GNG4 ERAL1 AC118754.2 SIRT2 SLC35A4
ENSG00000272438 SLC25A25 METTL14-DT P3H4 LRP1B ENSG00000196605 FRS2 SNRNP48 ZNF621 PPP2R5B R3HDM1 LRRC27 ZNF655 NKIRAS1 LOC122526780 RAB33B-AS1 CASP8 TARBP2 AP5S1 TMEM109-DT NUDT9 CCDC192 RBM15-AS1 EMSY-DT STK3
MAP1S TFB1M COMMD6P1 RPL18 ITCH PPFIA1 AFF4-DT PCIF1 AC013549.3 CEP63 PUM3 SNX4 ARG2 VCPIP1 COX6C MDN1 EDC4 EHBP1 ERI3 UHRF1 ENSG00000276302 GFER ISYNA1 AKAP2 DTWD1
YTHDC2 STAT3 NSMCE2 RAB27A CYP1B1-AS1 MCAT DCLRE1A PSMD11 E4F1 PDCD6IP SHLD1 MKKS DYRK1B URGCP ZNF700 AC132872.3 ZNF33A ENSG00000253196 ZNF445 SLC39A8 MFSD8 TRIM35 HS1BP3 HSD3B7 QTRT2
ENSG00000223546 ZNF74 ITGA9-AS1 SLC25A5-AS1 ZNF513 PHLDA1 MTR CXCL17 MT1F ENSG00000279809 LSM7 ENSG00000227036 UPF3B ENSG00000111850 INO80E SIRT6 ENSG00000250222 VARS2 MYO15A SLC38A2 GLA RRP9 SNX17 CDK5 RGS16
VAMP1 RMND1 TMEM45A DPY19L3-DT ENSG00000268186 RPS10 RELCH ZFAND2A ENSG00000225760 SMG1P3 CAVIN2 BRIX1 SMARCE1 MRPL4 ENSG00000237753 FRA10AC1 MRRF ENSG00000228998 ENSG00000262728 ZNF672 LIMA1 UBR5 VIPAS39 ENSG00000267751 H2BC17
ENSG00000228327 METTL2A IDH3B ENSG00000280893 SNORA10 ARHGEF11 CKAP2L FAM229B GPX1 SUN2 H4C11 TJP3 LINC02980 TUBGCP3 C12orf57 CNOT6L SLC16A1 CKAP5 AC027373.1 CCN1 RNU5B-1 KIF18A MPG C1orf35 GPN1
ENSG00000232504 ANGPTL1 COL1A1 ACTN2 MYO9B TRIM23 CROCCP2 AOC4P EGLN3 TUBB2A ARGLU1 GOT2 RPL37 ENSG00000277913 UHRF2 LMLN ZNF382 ZC3H11A NUDT3 MST1 ATP6V1G2-DDX39B ATP5PB PCMTD1 SEH1L RNU1-1
TMEM126A LINC03064 MKS1 CEACAM16-AS1 PLEKHG3 LOC124900322 CYREN ARHGEF10 LDHBP1 SNORA70 MIF4GD-DT VPS35 LRWD1 NIPAL3 ZNF704 ZNF891 ATP5MJ UAP1L1 JUND CA2 AC091053.2 AC005523.1 ATXN3 MRPS14 BORA
MTDH TVP23B NDUFB5 MARK2 ENSG00000280254 DONSON MAPK13 OST4 ZNF770 OBSL1 TRIM16 XYLB ZDHHC7 ENSG00000255585 PGM3 ENSG00000244167 ZMAT5 WDR5B-DT C19orf12 ACTR3B BBS5 AC009570.1 HAMP MASCRNA PATZ1
AL731571.1 MYO1B VMA12 FMC1-LUC7L2 AC020931.1 PPFIA3 NUFIP2 ARRDC3 TMEM212 AC027801.1 COL4A3 KANSL1 THOC1 PTTG1 SLC71A1 ELMOD3 GCHFR ANKRD13C BBS7-DT ENSG00000267699 ENSG00000142539 VPS25 BRD9P1 SMAD3-AS1 PPP5C
HARS1 SGF29 ALDH1A3-AS1 EIF2AK1 DPH6 SNORD15A TMEM70 ENSG00000141979 FRG1BP TLE4 AGPS CDC42EP4 CIAO1 HSD17B14 ZNF473 ZNF581 LRRIQ3 ZNF561 PLPP1 RCOR3 ZFAND2B ACE2-DT ALG3 GPR160 KRT7
AL117335.1 SKIDA1 PLS1 ADAT1 MIS18A C19orf38 AC010761.5 B3GALNT2 GINM1 SSBP1 DBP PAPOLG CDCA8 CCNC TFAP2A TUBGCP5 PRKCE CAMKMT HDDC2 NDUFB6 AC020910.5 PHF20L1 ZNF782 TOB2 AC034198.2
ZC2HC1C ENSG00000203546 DRC3 PSMA6 AL133372.2 SLC25A13 RPS3 LINC01831 SNRPD2 RBL1 TRAK2 DRC10 METTL22 CCNB1IP1 TANC1 AC013546.1 PIK3R3 ZBTB2 AC245014.3 CUL9 DSE MBD2 MTX2 CEP68 WDR20
MRPS6 KLHL7 CLHC1 MRPL37 IYD CEMP1 TPM3P9 OXNAD1 IRAK4 BAG5 LUCAT1 AC026202.3 TAF4 DZANK1 TICRR ENSG00000272525 ENSG00000170919 AC017083.1 GCA DICER1 RFK PNMA1 SNAPC4 JUNB METTL13
ZFYVE16 SIRT1 YWHAB ENSG00000268858 C14orf119 POMP ZNF654 RPL27 GEM VTI1A PNRC2 TMEM256 FTO MRNIP COPB2 TELO2 SNHG17 WDR5 SMC1B TMEM248 ANKRD10 PSMD1 PTPN18 TOR2A PCDHB16
VPS13D TMEM223 EARS2 NGDN NFKBIZ FPGT-TNNI3K PLEKHO2 GPALPP1 CWC25 SLC11A2 TUSC2 RSPH1 HLA-E PCMTD2 ERRFI1 NAT10 RRP8 MIR3124 ZDHHC17 HARS2 DPP4 ATG4B CUL5 ENSG00000260742 DNAJC5
TTR ENSG00000229143 HK2 RNU6-1276P ENSG00000239944 MSH4 RPUSD4 SLC12A2-DT SELENOO CHMP2B SEPTIN7P2 NIPAL1 H3C13 TIMM10 AP000350.5 NPRL2 RHOBTB2 ENSG00000158169 ABI2 SMIM30 CHMP2A PAQR4 TSTD2 ELP3 PARP3
EPS8L3 FNBP4 HUS1 VTRNA1-2 NDUFA13 TMEM63A PEX6 GBA1 GTF2B GOLGA8A ANKRD23 PRMT7 DECR2 SH3RF2 ARHGAP11A SERPINF1 C9orf72 ENSG00000269961 RNMT SPAG1 ENSG00000279584 DUS1L MPHOSPH8 HIBCH FABP5P3
RPL35AP17 SNHG25 COL18A1-AS2 ENSG00000223734 TRIM41 HMGN5 TOP3B ALG5 CATSPERE RAB6A FYCO1 RXFP4 NUDT2 ACAD9 WDR89 RBM12B-DT ENSG00000237655 MIRLET7A1HG ERBIN ENSG00000270316 AFG3L2 SRGAP3 MYCBP2 CARNMT1 SWT1
NEAT1 LCA5 MRPL3 RASAL2-AS1 DHRS4L2 CLCN2 NUCB1 BICRA-AS2 ZNF236-DT BTBD1 ENSG00000274322 ENSG00000228393 ENSG00000249572 CAMSAP2 DGUOK ATP5MC3 ATG5 ZBTB14 RNU6-433P ALDOA MAMDC2 ENSG00000228782 SLC25A29 VAMP7 ASB7
SUN3 H2BC10 CDC20 ATP6AP2 ZBTB18 MRPS12 ELF2 EDEM2 POLR2L TNKS2 TMSB4X CD72 CPOX DCTPP1 EEF2 FAM193A ZBTB20 METTL18 DDX19A-DT AAMP UBA1 RNASE11 GNB2 NUCKS1 AC132872.1
SNORD35A BAD ENSG00000215447 CD101-AS1 H2AC17 ZNF623 CHEK2 CEP44 CDK11A PPP4C CIAO2B SUGT1 ENSG00000249494 RAB3GAP1 NDUFS4 SLC33A1 CLDN16 NTAQ1 ATF6 DCDC1 GSTK1 ENSG00000236347 SMYD2 NHERF1 AP3B1
MED25 PPM1K-DT ENSG00000230091 DOCK6 SPACA6 RPL35 ENO3 STX16 WARS2 PMM1 DTL NICN1 TOPBP1 SEC61G CTSD KRT5 LONRF1 SYNCRIP SGK2 PFDN5 DNAJC8 CYB5B MEN1 STX18 EFTUD2
SPACA5 SNX5 METTL1 STK17B FGF14-AS2 LINC01852 TUT1 FBXO24 AC018926.2 RMDN1 EFNA1 ADGRE3 PDCD2L TRIM11-AS1 RAB26 KMT5C SCAT1 MARVELD1 KRTCAP2 NUCLEOLIN ENSG00000239828 GNPTG AKR7A2 TMEM127 ACADVL
HIBADH ENSG00000250678 ZNF485 TRCR1 ETFRF1 KNL1 SLC48A1 MCL1 SLC25A39 ENSG00000220804 RABGAP1 PEX13 ENSG00000200084 COMMD4 BCDIN3D-AS1 GNAI2 ENSG00000238290 AC118553.1 MRPS31P5 NDUFA6 PCNX3 GMPS LINC03053 AKT1S1 ATR
ZUP1 ERMP1 UBE2D4 TXLNG ULK2 HABP2 ENSG00000236008 POLH GOSR2 ARF3 FLCN MOSPD3 EEF1A1 PIAS4 LGALS8 C7orf25 TNNT1 TRPM4 STRADB ELP1 DNAJA2-DT ZBTB43 SAMD8 KLHL9 CLN8-AS1
ZNF718 CENPBD1P PDE6D CYB561D2 ENSG00000262481 VWA5A MYH9 BICDL1 GRPEL1 DDX39A TARS3 POFUT4 ACAP2 RNF139-DT TRIM27 TIMMDC1 SNORA13 MORF4L1 SPAG4 ENSG00000214900 STK4 ZNF346 SLC9A6 TNRC6B SDC2
PSME4 ZZZ3 MXD4 CDC25B COL5A1 DDX25 EIF5 TMTC4 CCDC150 CPLX2 ENSG00000268364 ENSG00000225806 IPO4 RUSC1 NKAIN4 AC093503.1 PIGL AL356310.1 FILIP1L AC006504.7 SF1 PLAC9 NOP10 RMP64 CTNNB1
LIG4 TAF7 Z82244.2 RHPN1 MAPK6 CPT2 MTMR2 BTBD16 RPUSD1 WRNIP1 GEMIN6 HSPA5 CATSPER2P1 TPD52L2 FAF1 DDX18 FAM168A NCEH1 CEP104 HMOX2 ENSG00000261423 ABCF2 DPH6-DT PLAT MTO1
MXI1 TRMT10C SIRT4 TIFA DNAJC6 ZNF229 ZNF286A SLCO4A1-AS1 SRP68 RB1CC1 RBM27-POU4F3 IQGAP1 ENSG00000240790 ZNF688 ETNK1-DT TRAPPC8 ENSG00000264630 AP000781.1 CAMKK2 ENSG00000224086 TAF8 FTSJ1 POLR2K COX11 CAST
DCAF7 ANAPC16 AC092143.2 WDR1 ENTPD5 ATRN ENSG00000159239 LIMD2 MPHOSPH9 ENSG00000184414 FBXO31 NDUFS2 AL592211.1 MICU3 TLCD1 DCAF13 ZNF282 ZEB2 LRMDA SF3A2 PAK1IP1 POLDIP2 FES ENSG00000257818 WSB1
LYPLA2 TBK1 CTU2 TMEM214 CIRSR KBTBD4 TRIP11 ID2-AS1 RPL21 ENSG00000259315 OSER1-DT CEBPZ GATAD2A THOC2 SESN2 ATP5PD AC073050.1 LLGL2 RN7SL1 ZNF780B MIR1224 CISD2 HMGA1 NBAS TOM1L2
TMEM268 ACOT9 AC135178.4 DHX29 ASTN2 PRPF40A SRA1 AC053503.5 TMEM59 SNORD56 NCBP1 MTF2 ENSG00000260018 ENSG00000236816 SLC9A8 ZSCAN22 GABPB2 AC011731.1 LINC03009 ZKSCAN2 MORF4L2 TARS1 PRMT9 ATP6V0E1 ATF5
BTK SAT2 SRXN1 ENSG00000270177 CFAP299 MOK SIPA1L1 HOXD10 ENSG00000237021 ARF6 DNA2 ERGIC3 DCAF6 KLHL20 MARCHF7 CDC5L JMJD7 ZNF200 RNF34 SGK1 CEBPB-AS1 VTRNA1-3 FOXK1 NPHP3 ENSG00000269139
ENSG00000224505 EFCAB14 RIOK3 SNX33 RPL39L SFR1 RPP25L PSMA1 DYNC2I1 RGL1 IDH2 DNAJC14 TTI1 SREBF2 TM2D1 LARP4 MRPL58 UCHL3 TMED7-TICAM2 PGBD2 TXNDC17 TSEN2 LZTS2 SSR4 GTF3C2
ENSG00000280161 CCAR1 ZNF532 STK35 TSEN15 MIGA1 BTAF1 ENSG00000212978 MZF1 AP005137.2 ENSG00000259641 GSS AC090229.1 MIDN HAPSTR1 SOX9-AS1 ADSS1 EIF1 MYCBP RPUSD3 IVNS1ABP ENSG00000261029 ZC3HC1 B3GAT3 SLU7
SAP30BP CDK17 ENSG00000260219 AC005332.4 SUPT6H AL158211.3 ZNF230-DT EEA1 NDUFS1 DFFA MYO3B-AS1 ZNF32 UTS2B NOA1 RBM5-AS1 MIR933 CAPZA2 ENSG00000236200 CCT7 ENSG00000269755 RPS13 NBPF11 PHOSPHO2 ENSG00000277830 TAF2
ZKSCAN1 LINC01569 NFE2L1-DT ZNF226 GSTM1 SLC25A40 RPA2 MRTFB LINC02739 ATP2A2 UBE2J2 ENSG00000224579 MRPL1 NFKBID LETMD1 ZMIZ1-AS1 JMJD4 ZNF582 TCAF1 FZD4 STUB1 ARHGAP19-SLIT1 ZNF589 PPP2R5E TMEM242
AURKA RANBP2 STX1A COX19 NEU3 CCDC87 CRAMP1 VCL CDKN2D UBE2C ZFPL1 IFTAP ZNF799 TCEA1 GLRA1 ENSG00000176933 TOE1 NCBP2AS2 POMT1 AL391069.3 GLB1L CDT1 PQBP1 LINC03143 THNSL1
HSCB NR1I3 TKFC H2AC12 SDF2L1 ENSG00000267360 ZAP70 LINC01898 HK2-DT NDUFAF3 LRSAM1 COL6A4P1 HSD11B1L CEPT1 SMAD7 CPNE1 HCCS-DT CDKN3 CAPG MEPCE MCMBP NOL3 TIMM8A NRARP HCLS1
AC008897.2 TOP1MT PRIM2 LOC100288637 CES2 FASTK COPS2 ZSCAN9 TMEM143 ZBTB41 PTPRH ENSG00000280607 RNVU1-4 CALD1 TBL3 CFAP221 PGLS-DT ST6GAL1 EXTL2 MOSPD1 MIB1 ZFYVE21 PPP6C ADSL POLL
LSM14A TAOK1 BNC2-AS1 ARPC4 DENND6A-DT AC004771.3 DNAI3 ARL2 HSPA2 ST6GALNAC6 GNG3 EXOSC8 ANAPC5 NFXL1 ANAPC11 SMC5 MIR22HG ENSG00000277108 PRKRIP1 GPCPD1 RNF8 MIR3659HG MTREX ELOVL1 C1orf174
CTXN1 EID2B EXD1 ITFG2-AS1 SMG1 ZSCAN16-AS1 ENSG00000283515 CSRNP2 AP2S1 ZNF878 ZFHX2 PPAT DIABLO AC009269.5 AC090844.2 AHDC1 ENSG00000259579 STK32C RPS27A GRB14 ENSG00000267905 EXOC4 OSBPL10 ENSA RUVBL2
ANKMY2 WDR3 PRPF3 RNA5SP283 SPRYD4 RPP38 ANKRD17-DT SPPL2B IER5 PSMD12 TBC1D22A NIT2 NADK CABLES2 SMOX EDEM1 FIRRM TRIM59-IFT80 SCYL3 SSPN COQ9 TMEM109 TFEB COQ6 NOS3
ARPC4-TTLL3 HYI GIPC1 BCAR1 PLLP CENPE PPHLN1 ARX UBE2H LMTK3 ZNF689 GPS2 PNO1 UQCC2 ENSG00000235214 RNVU1-22 H4C8 PSMG2 EIF1AD SNHG5 H2AZ1 COX16 ENSG00000280151 CNOT10 RRAS
ARL14EP FAABTP CENPI DCUN1D1 ZBTB44 ZNF211 ENSG00000278050 AC131235.3 DGCR8 GOLGA4 IFT38 ELAC2 FBN2 TMED8 CNOT2 FOXP1 ZNFX1 AC096649.1 FBXO33 ENSG00000249846 EXOSC5 ENSG00000224157 TMTC3 SLC71A2 FKTN
LSM6 GEMIN7 NOCT HK3 SNHG15 ACKR5 RORA-AS1 RFX3 SRFBP1 ENSG00000280671 ENSG00000272647 ZNF224 NPHP3-ACAD11 AC001226.1 ENSG00000257433 RAP1GAP IMMT NOSIP STK36 NSD2 LYRM7 FGF18 MSANTD3 NAA15 DDR2
DRC9 PSMD10 AC011445.2 GCC1 YPEL1 MORC3 IMPA1 CPT1C C11orf71 PJA2 ZSCAN16 YRDC SERPINC1 SEC22A ENSG00000273066 ESR2 EP300 DNAJB1 RIOX1 ATXN1 SAT1-DT FEV COA5 TSNARE1 NUP58
SSNA1 GRK6 ENSG00000280987 RN7SL636P ENSG00000178882 GCN1 TMA16 NDUFB3 C1orf122 AC009812.1 PA2G4 MT2A FAM111B USE1 ENSG00000273701 CEP70 EIF4G3 GNB1-DT USP7 AK2 HNRNPH3 NEK4 ZDHHC6 CREB3L4 GATA6-AS1
GDNF EEF1D BAIAP2-DT AC114956.1 MIR4453HG ZNF747 CSNK1G3 CALCOCO2 ENSG00000258504 JMJD7-PLA2G4B RHEX IRF2 AQR WBP1 PIGBOS1 ACADM SMARCAD1-DT MAPK8IP3 DIMT1 ZFP36L2 BRD9 PPP2CA MIR3189 ZNF714 RCC2-AS1
NBPF12 MYG1 PLTP H2AC8 PLIN3 NDE1 ENSG00000256500 RASGRP3 C6orf47 SRGAP2C GLTPD2 NME6 STAM-DT LRRCC1 ENSG00000279114 ENSG00000260914 SEC61A1 OSGEP DDIT4 AC012313.9 CYP51A1 ZDHHC18 AL592402.1 ALDH6A1 GCAT
ENSG00000259699 POLR2J4 CALM2 KPTN LINC01376 SNHG31 RGS10 MAOA TMEM11 CWC27 KLF6 ZNF594-DT RNU4-2 FBXO34 B4GALNT1 KCNQ1OT1 SCAND3-AS1 TMEM216 CDK5RAP2 IL6ST PHF19 ENSG00000259053 PJVK ZNF140 PLAUR
HIGD1A ENSG00000229947 PPP3R1 IPO13 TMEM147-AS1 PPP2R1A AC022511.1 NGLY1 TRIP4 LOC105370532 PEX1 ARHGAP18 RNU7-1 RASIP1 MAP2K5 DNAJC7 LMF1 RPL23AP82 LARP4B LINC02458 AL732314.6 AC084346.1 PDE4A SDHC ADD1
MICOS10-DT RPL6 TXNDC12 RBM28 POU4F1 RPL7P44 MAMDC4 H2AC14 ATP5F1A HELQ NDUFA2 ENSG00000259354 AC105137.2 COMMD2 ENSG00000260274 YJU2 TGOLN2 CCNT2 TZMP1 ENSG00000188002 NOC3L PHF3 ENSG00000260493 COA6 SETDB2
OGDH CLBA1 AC007834.1 CLK2 C4BPA METTL4 SLC43A1 HMGN3 NORAD KRT18 POP5 UQCRC1 HSF1 FHL1P1 MIR3193 INTS10 ENSG00000257355 EPHA1 LINC01359 MMS19 ZBTB37 CDKL4 RN7SKP160 OXR1 MRPL33
CDKAL1 AC008734.2 LEPROTL1 CACUL1 ENSG00000140650 CBLL1 GLTC1 LINC03052 ENSG00000279602 ARMC10 RNU5E-1 CZIB RINT1 KPNB1-DT KDM5C ZSCAN2 PHF5A RPL22L1 ZNF304 KIF12 EGLN2 RPLP2 SNORA16A AL031775.1 COG6
DNAJC25 MYL6B-AS1 AGO3 COA1 NMRAL1 CATSPERD MNS1 ZNF493 LOC107984643 FAM135A IFRD1 SLIRP EBP CPAP MFN2 RASSF1-AS1 ENSG00000262879 AL160291.1 CALM3 ABT1 MIR4479 ELOVL2 LOC101926907 BRSK2 ENSG00000248925
TMEM63B ENSG00000277066 BRD10 S100A13 RN7SL600P INTS6-AS1 CSNK2A1 MIR3619 METTL25 ENSG00000229539 KMT2A PPT1 ENSG00000230630 AKIRIN2 MEF2D FBXO46 ADISSP AL139230.1 ENSG00000255198 HSD17B4 COX4I1 TBC1D19 NEU1 CEP128 KIFC3
DCTN4 NCSTN ALG11 NFIX THAP5 NAA20 ENSG00000277967 MAST4 DUSP28 LTO1 HOXC13 TSACC DMTF1-AS1 ENSG00000226864 GSTA4 URGCP-MRPS24 FAM21EP ENOSF1 TRIM33 SNORD34 SIAE KDM5A ENSG00000255508 RPL18A PRO1804
POLR2D SNORD58B RNU6-409P STEAP2 MPV17 EDF1 NFYC SERTAD2 LOC124900275 ZNF182 PDK2 RNVU1-19 CFAP20 ZEB2-AS1 BICRAL TAF15 CAPZA1 HAUS4 CDC40 ENSG00000270876 TGILR LOC124906195 MRI1 ENSG00000272277 SNRNP25
CAB39L PROSER3 CDK12 AL133551.1 LGMN PPP3CB-AS1 SEMA4F ALS2 APH1A VARS1 FRAT1 NMNAT1 ENSG00000235663 BRPF1 GLUD1P3 KCNQ2 ENSG00000240338 EIF2A SNORD43 RANBP10 ERVK3-1 MTTP STMN3 AP3S2 ZNF276
HMCES MYADM ARK2N ZNF569 AC007663.3 TMEM135 ORC6 C19orf25 ACSM3 ZNF614 ENSG00000233236 AC112220.2 CAMTA1 GNPNAT1 CCNG1 SHQ1 SIK2 RNVU1-18 CCNDBP1 DDX54 DNASE2 PASK PLEKHM1P1 DPM3 ENSG00000245322
TTC28 ITGA7 CDK7 CEP43 TPT1 HMMR RHPN1-AS1 CSF1 ABCC10 HSPA1B FZD6 FRYL LYSMD1 MIR5087 ENSG00000187172 AC064836.3 AC009961.1 KIAA0825 IFT52 RTRAF SP3 DDX50 RPL17-C18orf32 GOLPH3 CYBC1
DGAT2 MYL12-AS1 MAP3K11 ENSG00000167774 RPS19 AC025048.1 SAP18 SRI PRELID1 RIC8B P2RX4 MRPS18B ITSN1 STAU1 HSDL2 CLTA AGL CENPK LRRC51 DALRD3 ELF1 ZNF529-AS1 MIR4530 MRPL48 RAB5C
ATP5F1D DYNLT1 PSIP1 PIGK ZCCHC10 CERS4 AC026471.1 RPL13 DRAM2 PFDN6 H2AC21 FAM114A2 ENSG00000276784 CNST DCLRE1C SNAP23 ENSG00000237436 RHOV CHMP1A VILL ZNF606-AS1 HILPDA SEC14L1 SPECC1L ALDH1L1
MLLT1 RAD23A AC099541.1 PCYT1A COPS9 ASH1L ALOXE3 FBXO48 MEMO1 TASP1 CCT3 PIP5K1A KRT10-AS1 SLC17A5 ROMO1 NAA30 DDX11 MYO19 ASNS SVOPL ENSG00000272752 ENSG00000234629 H1-3 ENSG00000273571 WEE2-AS1
ENSG00000248092 SARS2 SLC39A3 DYNLRB2 BEND5 ENSG00000261242 GADD45B ENSG00000229299 TTLL12 PAXBP1-AS1 MIEF2 SEPTIN9 DEMA1 MAPKBP1 FAM186A ARRDC1-AS1 H6PD POLR3H HASPIN NME1-NME2 RUMY1 SSU72 ZFP69B MRPS7 FTH1
RNU6-880P EIF6 HID1 CETN3-AS1 FAM219B EOLA2 CDCA2 PGS1 ZNF668 AL513324.1 PHF12 EPHX1 SNORD59A ELAC1 CLDN12 ANGPTL8 DPAGT1 CCNB2 USF1 NFIL3 SAMSN1 ARHGAP21 ENSG00000272172 AC231533.1 LASP1
DPP9 RIGI CFAP298-TCP10L RBM18 PARD6A KYNU PFN4 STIM2 ENSG00000213228 FAM120C TENT4A SNORD13 VAMP4 NPAT GLOD4 SLC25A21 AL353708.3 YIF1B ENSG00000228265 PAPOLA PRR13 ENSG00000257065 CHSY1 GSTCD RAB40C
EED FAM86HP GATM H2AZ2 HNRNPLL C19orf48P USP30 PSMB7 PGRMC2 ZNF451 DGAT1 SLC17A2 LINC01767 AGK POLR3A AC124276.1 KPNA7 LARP7 MAU2 TRPV2 SLC39A4 FARSA AC079305.1 NECAP1 ATL2
FGGY AK7 PPP1R3C ENSG00000258674 TOB1 HISLA BLOC1S3 KLHL18 RNF11 MT1X FBXW7 SUSD1 H2BC5 SS18L2 DNAAF1 DUSP1 WIPF3 CEMIP2 VPS28 RNF115 NR2F6 ENSG00000247317 OTUD3 GEMIN2 PES1
RERE TEAD4 KIAA2013 EEF1AKMT1 PPA2 FKBP5 GOLGA7 SAXO6 HDAC6 KLHL8 EXT1 SGO2 CHD2 THOC5 EEPD1 AL137856.1 TMCC1 CTDNEP1 RFC3 ENSG00000283635 SMIM29 SULT2A1 ENSG00000262801 HMGXB3 RNU6-323P
SERPINA7 MTCH2 SFSWAP ENSG00000255835 AC009403.2 ZNF638 PLEK2 TNFAIP8 TRIB1 PCNX1 ENSG00000004866 AC011586.1 MAP3K12 CCDC146 POLR2I AC092279.1 ENSG00000258999 ZBTB25 CDV3 ENSG00000280717 CMBL NUP98 SLC20A2 TMEM41A MRPS21
ZYX LINC00879 ENSG00000273171 TEDC2-AS1 TBCB CPE ANXA2 ENSG00000238279 AL050320.1 IFI6 ENSG00000224322 C2orf92 AGBL3 DEPP1 FZR1 FAM43A ENSG00000281348 DIS3 ENSG00000265758 ENSG00000272911 DNAAF10 ACTN1-DT RNVU1-14 DRG1 LOC105369147
LPGAT1 ZNF25 THUMPD3-AS1 LGR4 FBXO28 ARFGAP3 AZIN1 TEX264 PECR ATF7-NPFF UBE2K ARMC5 UFD1 XTBD1 RAB11FIP3 CYB5A LINC00853 ENSG00000233098 PPIL2 CDC37L1 HSD17B8 RIMOC1 NRP1 TIMM29 ALB
ZNF558 SAMM50 PTCH1 PSMC3 ZFAS1 PRKRA GATAD1 OSER1 SAC3D1 ZMAT2 SMPD3 AC084018.2 PPP1R10 KDSR TP53BP2 HMG20A BRMS1L ENSG00000267280 MYO18A ADSS2 NFE2L3 ENSG00000230185 USP5 FOXK2 LINC01101
SPRED2 FAM117B NT5C GPRC5C ENSG00000261886 CUL3 UMPS PSMG3 GLIS2 NDRG2 PRDX3 RPL15 MTERF1 RNU6-529P VPS33B-DT STXBP5 ENSG00000213486 AC012358.3 CCL15 ENSG00000254692 LCORL ENSG00000261067 SMC1A LOC101928093 ENSG00000267676
SSTR5-AS1 ERCC2 CTB-30L5.1 HCG27 CBX6 LINC02482 SAXO2 TOMM7 LCMT2 ENSG00000273062 H4C3 LINC02817 SEC16A C9orf163 SRSF9 CCP110 UBALD1 RETSAT AL118558.3 ACYP1 TTK PEF1 ZNHIT2 RBCK1 CCNH
C3 TBCC ILF3-DT CMTR2 C1orf53 PAFAH1B3 EIF4E ALKBH2 FOXN2 AC005972.3 MAF1 ENSG00000267334 ENSG00000260007 NUCB1-AS1 EIF3M ASH2L IGF2BP3 UQCC5 VTRNA1-1 BCL9L FLNB PARD6B TCF25 CDK9 SKP2
ITGB3BP SHF RNU4ATAC18P LSP1P4 PXDN MYO9A STIP1 SH2D6 DGKE AIMP1 FNTA ZNF322 LOC105372988 ZNF394 SETD3 RPL30 ENSG00000282897 COX5B ENSG00000272969 ENSG00000261485 MTFR2 BCAN-AS2 MRPL53 CCDC174 RPGRIP1L
ABHD6 ZFC3H1 RALA MEAF6 KLHDC2 HAAO FBH1 NUDT18 SPIRE2 TLCD3B ZNF598 PSMC4 FKBP10 S100A2 BASP1-AS1 DFFB RRN3P1 TNPO1 USP18 ILF2 LRBA DPH7 SPRING1 RND3 AAGAB
YME1L1 RAE1 COX7B HYI-AS1 KAT6A AC106028.2 LOC102723566 MLEC PALB2 RCBTB1 MED22 AC091271.1 LAD1 ZNF410 ZCCHC7 TUFM SMIM2-AS1 DPF2 CMC1 USP3-AS1 IL1RN PCBD2 ENSG00000228065 CDC73 ZNF527
NAT8 ZNHIT3 H2BC16P RTN2 COA3 NAPRT RN7SL784P AC008403.3 ATP5MC1 GINS2 ENSG00000272524 DDX41 TFIP11-DT POLR3K SH3BGRL3 GADD45GIP1 HNMT CTSA BRAP AC103876.1 SNIP1 SIL1 DHRS13 ENSG00000254027 ZFAND2A-DT
RBM42 CCDC97 LRFN4 ANP32A ENSG00000223653 YES1 ENSG00000254678 PSENEN SHARPIN PIGW CCDC12 DLG2 C5orf22 GTF2E1 ENSG00000228201 ENSG00000261553 ZNF324 HEBP1 ZNF561-AS1 ANAPC4 PABPC1 NUDT1 UBE2W YBEY CD82
LINC02569 ARHGAP19 TM9SF3 CDK11B ENSG00000273184 SNORD86 KPNA3 CTSB SLC25A16 ENSG00000275646 FAM218A TMEM267 EPB41 NFU1 SERTAD3 PPOX CHD1L GALM NEPRO-AS1 USF2 TACC3 SNX1 UFM1 MADCAM1 MDK
ACAD10 HSP90AA1 ENSG00000282836 ENSG00000227540 TMEM254 PLPP5 EXOSC9 ENSG00000255439 AL596094.1 SEC61G-DT IP6K2 CENPM ERCC5 REXO5 PIWIL4 MAPKAPK5-AS1 SF3B5 HIGD2A S100A1 NFE2L1 LINC00467 CNTRL MRPS22 PSCA SCN1B
AC011815.1 ENSG00000163156 ENSG00000228144 NFE2L2 EOLA1-DT ENSG00000241350 NFIC AP002439.1 NOL12 DYNC2H1 GRAMD1A SORBS3 SNORA71D SP140L SCARNA12 LINC01291 BTBD9 LUC7L2 WDR43 SNHG4 ARL16 DNAJB14 ENSG00000234771 ETNK1 PANK4
ARB2A KAT5 XRCC6 NDUFV3 INPP5E ENSG00000229365 ATP5F1B TMEM11-DT CEP41 MTMR10 CCDC80 LAMC1 SNORD121B GNPAT CNGA4 HCCS UTP4 DUS2 MIPEPP3 ABCD4 PMEL SEC23IP FAM149B1 DCLRE1B ENSG00000269388
EPG5 CBFB ENSG00000178636 MRPL39 MIR3143 CCZ1B ENSG00000267477 NSUN5 DUSP16 NBPF25P EIF3I ZNF428 ENSG00000268173 ENSG00000266101 EXOSC1 CRIM1 ASF1B STX17 BLOC1S2 TFR2 TMEM43 AREG SKA1 STAG3L4 SELENOOLP
ATP5PF NOC4L SLC38A6 IDI1 RPS27 ABCF3 GALNT11 MTRF1L AL031432.3 METTL6 ENSG00000272916 MZT2B PPP1R13L ACBD4 NDC80 SNORD118 SART3 SPRTN VRTN RNF103 AVIL USP21 GOLGA8B AC006026.3 CHCHD10
ENSG00000279048 AMACR ACSM5 ENSG00000280778 TSC22D4 ENSG00000267168 ZNF221 MAD1L1 ENSG00000213297 DPP3 PEX14 HNRNPM SMARCAD1 SLX4IP RPAP1 PDPR2P ENSG00000249249 MRPL20 AC093249.2 ENSG00000236307 AL365436.2 LRRC37A5P PDK4 ENSG00000234494 ZNF92
E2F6 CCDC92 EFCAB6 GART NTNG1 WNK3 TPI1 TNFSF14 DAAM1 UBC PIN1 CENPQ CDC25C MRPL49 ILK ANXA11 DGKG NEURL2 ZNF579 ABHD18 FZD4-DT HNRNPH1 NSUN2 NRN1L FBXL6
PAAF1 ENTPD8 RLF FST NOP2 CDIPTOSP DSN1 IL40 POT1 TTC17 GALNT2 ENSG00000272645 PDIA3 AC023509.3 MCCC2 GOT1-DT ENSG00000260101 POLDIP3 ARID1B DNAJB6 CMC2 HNRNPK TRIM25 AGPS-DT NUDCD2
SRGAP1 TCEANC2 AC125494.1 AC243960.1 PPM1M PPIAP68 ENSG00000223398 USPL1 AL109614.1 ENSG00000272162 SVIP PRKCG SGPL1 AFF4 ENSG00000255517 AC011481.1 SLC5A9 E2F5 TRAFD1 OXLD1 UBQLN1-AS1 SLC60A2 TPRKB PPP4R1 SPDL1
CCAR2 ENSG00000228903 MORN5 ENSG00000180385 DNAL1 CS ZNF232-AS1 RBM15 ENSG00000272772 H4C13 ATP6V0D1 AC007250.1 COPA ORMDL1 ENSG00000269038 MIR200C SNORD28 ENSG00000224467 RPL23AP7 KHDC4 PTPN12 WDR35 HSPE1 RDH11 PRKAA1
MIR3190 AFMID SERPINB8 CENPH RAB18 NSA2 FOXN3 UBB ENSG00000254732 KIFC2 KLF11 GPR63 RAD9B CCND3 NOL9 ECD ENSG00000186301 CACYBP PPM1B RNU2-63P RANGAP1 CSPP1 SND1 C19orf44 RNF32-DT
OTULIN-DT ENSG00000248587 SAAL1 ENSG00000259685 GTF2H3 GSTP1 TRMT2A GTF2IP12 GAS5 GPATCH2 LINC02453 MCRS1 MAP3K9 AC090630.1 AVL9 AC211476.2 IQSEC1 UFD1-AS1 LBR ATP5MG TBX6 SLC25A22 ZNF251 ENSG00000229666 SUFU
EHHADH SSB ACCS RANBP9 POM121 CALM1 PLCH1 Metazoa_SRP ARL15 MLLT10 MROCKI SGTB XNDC1N CKAP2-DT PGAP1 SPIN4 AC068888.2 DSP IL6ST-DT LOC101927687 POC5 HSD17B6 SET TMEM87A MRE11
ZNF444 DCXR DPY30 CEACAM21 LNC-LBCS SIRAL1 MAP3K2 LRRC28 ENSG00000277444 YIPF3 CHMP1B AC022146.2 DCTN6-DT CEP57L1 SHROOM1 GOLM2 TXNDC15 SCTR-AS1 CD46 CHPF2 AC011498.6 AKAP3 ENSG00000233797 EYA1 NGEF
PRKCZ H2BC13 SERPINA11 MARK4 TRAF4 PHLPP1 OSCP1 LHB LAMP1 THOC6 PFDN1 TTC12-DT TMEM14B-DT ACTN4 REX1BD MRPL46 ULK1 SHBG RPS9 LOC105377329 GNL1 ENSG00000280046 ENSG00000252211 DNAJA3 SLC71A3P
MTHFD2 MSH2 SLC46A3 AGBL5-AS1 HMGXB4 SNRPC NKIRAS2 NDUFA6-DT FAM222B ADAMTS4 MORN1 RHBDF1 AP001062.2 PGAP6 CTNNBIP1 GSR NR6A1 ENSG00000233492 GCFC2 RNF168 MAP7D1 GTF2H4 SNHG29 PPP2CB SLAIN1
IGHMBP2 TXNDC11 ZNF585B SCAMP3 MED21 RBM33 CCDC117 LINC02259 SLF1 PMS1 AMPD2 ATXN1L EXOC8 TM2D2 NAXD DET1 MAGI2-AS3 SSR2 ZMYM6 AC027644.3 ENSG00000273004 XKR9 TUT4 TRAP1 CHURC1-FNTB
PPP6R3 RP2 DDX51 SEPHS1 ZNF75A LRRC8D C5orf15 NDUFB4 TMEM161A ZNF490 FANCG SUB1 SLC9B1 TAS1R1 AIMP2 ZC3H10 HPF1 DLST CBX5 SH3PXD2A ZC3HAV1 TXNL4A CFAP97 WASL-DT ACLY
LTBP1 ENSG00000263809 CCT2 TLX3 FH AC115618.2 SRSF2 ATP6V0CP3 GLUD1 ENSG00000176700 ZNF418 MIR4519 NUAK2 QARS1 EIF2B3 ATP6AP1-DT AGGF1 HINT2 ACTA2 ENSG00000240429 RBPJ ENSG00000283549 CDADC1 NOL7 PELP1
RHNO1 ACIN1 ENSG00000279320 BCL2L11 IFRD2 PPEF1 SPATA7 CHCHD2 ENSG00000247324 CREB1 IFNGR1 RAI14 ABCA11P KRT10 AC005229.4 PLA2G6 AC130343.2 RPS21 ENSG00000272677 PPDPF TNFSF9 HPS4 MIA3 LIPT2-AS1 RPS7
RN7SKP175 AFG1L USP14 EIF3H AC133550.2 RNU6-1 DAP3 VWA8 LINC02434 SRM DCP2 ODF2L GTF3C2-AS2 MCM4 NNMT SLC39A10 FCHSD2 LINC00662 EPM2AIP1 AC125611.3 UCP2 OSTM1 RMRP C1GALT1 AHSA1
MPLKIP C8B UCKL1 ENSG00000226853 ZNF250 ZNF337 SRSF10 AC145285.3 TEDC2 INTS6 PRRC2C SCLY AC100835.1 SLC50A1 AL080276.2 LGALS3BP ENSG00000182621 CCN2 ROCK2 DYRK4 RASA2 SLC35A5 AL592494.2 ZNF774 ZNF517
ZNF414 AC009309.1 ARHGAP11B-DT AC020922.4 DHX30 ZNF264 RPA3 TSR1 ENSG00000176912 MAD2L2 SAYSD1 ARHGEF37 HSF2BP SNORD60 SNX27 RFX1 SRSF6 PRDM2 NEMP2 UNC45A ADGRL1-AS1 H2AC25 CNTLN AC137590.2 ZDHHC16
PRPF38B ENSG00000276087 BRF2 WDPCP TNIP1 CHCHD6 ENSG00000188223 NUP50 ENSG00000224916 CUL4A ENSG00000260209 RNF121 NTAN1 YWHAH ZNF544 FAM110A SNHG3 LNPEP ENSG00000231294 TRAF7 GARS1 ENSG00000228933 ZC3H15 H2BC8 MGME1
FANCD2 AHCYL1 GZF1 TTC5 NFKBIL1 ZNF768 ENOX2 CENPS ZNF791 BCL2L2 AP001178.1 ENSG00000245281 ZNF587 ZNF232 GPATCH3 AGBL2 ELP6 PSMG4 MED23 TCOF1 TET1 BMERB1 DNAJB5 L3MBTL1 PI4KA
AL132857.1 TRIM44 MED29 ENSG00000273217 TESMIN AMDHD2 MMP24OS AC243585.2 CAD DNAI7 RND1 HSPA6 RMI2 NDUFA5 KRABD5 ZMIZ2 RNF10 METTL3 C2orf68 KANSL2 BSG SIRT7 ENSG00000265342 UFC1 PFDN4
ZNF808 ANO10 MIR2113HG MALAT1 STT3A-AS1 CCS POP7 ENSG00000240050 ACTG1 LOC124904631 PSMA4 LINC01635 ENSG00000264187 SCARA3 INPP5A ENSG00000267314 RNF213 CFAP53 ARPC1A MBIP AP001432.1 PCK2 ACTR10 ATP7B GAR1
TMEM167A PATL2 MGST1 RNF14 TAGAP-AS1 FASTKD4 NSMCE1 KLF3 ARIH2 CRYZ AK4 ENSG00000196295 LOC124904154 ATN1 ZKSCAN8 PRMT5-DT USP54 PPT2-EGFL8 XPO4 MTSS1 TOR1A AC002470.1 MICA RRN3 ENSG00000273272
NUTM2B-AS1 GFI1B PKNOX1 ABCC5 PFKFB3-AS1 SMBD1P ZNF582-DT ENSG00000256372 RPIA ZNF142 SBDS GAPVD1 YAP1 ZNRF2 ZNF3 CMC4 AL359711.2 XPC DUSP6 MCM2 DNAJB5-DT GALK2 MAPRE2 NOL4L MBD5
KIAA0232 JMJD6 ZNF512 TRMT1L MRPS15 NT5DC1 PRPF39-DT MIB2 UBTD2 ZNF7 UBE2F ENSG00000257512 BBIP1 GRAMD2A PDCL2 FBXL4 ENSG00000279369 ALKBH4 AC114956.3 SEC62 ADAM22 SPTY2D1 PPP1R12C DCAF16 TMT1B
